NONMMUG003165
Mus musculus, miEAA, NPInter mature

microRNAs (6):
mmu-miR-876-5p, mmu-miR-338-3p, mmu-miR-140-5p, mmu-miR-362-5p, mmu-miR-293-5p, mmu-miR-329-3p
